# ZNF223 (zinc finger protein 223)

Organism: Homo sapiens
Source: ChEA3 tissue library, brain
Content: genes co-expressed with the factor in samples of this tissue

Co-expressed genes (300):
PLSCR2, RP11-51C14.1, BHLHA9, AC093106.6, AC007790.4, RPS4XP15, AC027612.4, AC084219.2, OR4F28P, RP11-287D1.3, COX5BP3, DAAM1, LDHAP4, CENPL, BCRP8, MISFA, RP11-340I6.4, RP11-201O14.2, RND3, ATOSA, LEKR1, PTPN7, RNF13, AC004076.7, RP11-109N23.5,
RP11-366M4.15, MIR9-1HG, NDE1P2, AF213884.1, ARHGAP15, BNIP1, RSL24D1P6, MCOLN2, CELA3B, CACNB2, TJP3, DPYSL2, ZNF652, KLHL12, DELEC1, C1QTNF9, TEX14, AMD1P4, SLC5A1, ZC2HC1A, VNN1, SOCS2, CALM2, FOXL2NB, CSNK1A1,
IQCF3, RP11-526A4.1, TCF12, ELMOD2, HYAL4, H4C15, RP11-619A10.1, RP11-572P18.1, RP5-1116H23.1, G6PC1, GTSF1, AC004824.1, AC004824.2, DUX4L51, HERC4, C6orf62, GRIK3, FANCD2, C7orf33, PSG10P, ZNF415P1, SRSF6, RAD51B, CLEC4C, FABP2,
ANKLE1, EIF4E, SHISAL2A, PPP1CB, TBX15, RDH16, SALL3, RP11-731D1.1, LDHB, RNF223, PARP15, PCMTD2, PLA2G5, RP11-686D22.10, DDX5, RP11-108O10.8, VNN3P, SOX4, RP11-386I23.1, SEPTIN7, ILK, KCTD9P1, POTEC, TP53INP1, ZNF286A,
RPS21P8, RFTN2, TMPRSS4, POGZ, SARNP, INO80D, PTEN, ING3, DNM1P34, FGD2, DUOX2, WDR17, SLC30A2, DHDDS, TOB1, PIAS1, RP13-198D9.4, RP11-1267H10.3, HAT1, CNOT9, SRFBP1, QSER1, BCLAF1, CAPZA1, AC109486.1,
APELA, ZNF662, APPL2, SCRG1, AC125238.2, MARCKS, PSMB5, CD180, CASP14, TMEM236, PGM3, CCNB1IP1P1, ZNF571, OARD1, UBA3, IGDCC4, RP11-343H5.4, RP11-153M7.3, NFU1P2, RP3-509L4.3, LRRC37A3, ACTR3C, CBX3P3, AEBP2, GALR1,
POLR2B, TIGD1, TMEM210, AC024560.3, GDF5-AS1, FNIP1, RGS22, FEZF1, KRABD2, NANOGP5, MMP16, HSDL2, FAM171B, HSD3BP3, MRPL42, NXNL2, TCF4, AL365202.1, SET, ZNF468, YWHAZ, UBR2, DCAF4L1, DEFB109B, RP11-460G11.2,
SP3, NANOGP1, PIGC, AC114812.10, ANKRD10, C3orf70, CEP89, AC073063.10, TMEM33, THUMPD1, BROX, SDCBP, PRH1, ANKRD44, LCLAT1, RPL7, SUB1, RPL21P28, THRAP3, SLC39A9, TNFRSF9, C17orf75, BMS1P1, ACER1, RPL31P15,
EPPIN, LRRTM4, RP5-1000K24.2, STMN1, WHAMMP3, CAPZA2, REV3L, MKLN1, ENPP7, SNTG1, B3GALT1, EPHA1, CTD-2554C21.2, SCART1, HCAR1, PRDM14, JMJD1C, TSPY17P, SSBP2, TEX35, PTBP2, PLAUR, BAZ2B, LDHAL6CP, ARL6IP1,
CFAP221, MTCO3P45, RP11-484L7.2, VENTX, PDE6A, AGBL4, SBNO1, S100PBP, DUXA, TPK1, ERV3-1, CNOT2, DYNAP, HNMT, MCTP2, CYP2B7P, RO60, RP11-568K15.1, ACP7, OPHN1, YIPF5, ACKR2, SOX9, LEMD1, ZNF451,
SNRPGP10, FAM110B, SRGAP2B, HTN3, BAG4, GADL1, MORC3, MYOM3, AC254944.1, MAP1B, MCOLN3, EYS, ZC3H11D, NHSL1, AP002962.1, GGT6, DARS1, TP53BP1, TMEM182, SMC2, RIMKLB, ZNF518B, ZNF440, LINC02898, KCNE4,
RP11-75A9.1, RBM15, CBR4, RP11-673C5.1, WTAP, ALPK1, DDX3P1, RP11-113D6.10, SPA17, PDCD4, SBF2, RP11-401N16.2, RP11-316K19.3, ZNF286B, PUS7L, OR5D17P, ZNF292, SKINT1L, ETNK1, TCF23, SIGLEC10, PLRG1, IKZF3, DPY19L1P2, CEP95
